Organism: Homo sapiens
Source: Probes & Drugs

Targets (6):
- CYP2D6 (cytochrome P450 family 2 subfamily D member 6 (gene/pseudogene)): biochemical pActivity 5.0
- AURKB (aurora kinase B): biochemical pActivity 6.7
- AURKC (aurora kinase C): biochemical pActivity 6.64
- CYP2C9 (cytochrome P450 family 2 subfamily C member 9): biochemical pActivity 5.0
- CYP3A4 (cytochrome P450 family 3 subfamily A member 4): biochemical pActivity 5.0
- AURKA (aurora kinase A): biochemical pActivity 7.38

Compound: CCT129202
